# enoyl-CoA hydratase activity

Organism: Caenorhabditis elegans
Source: Gene Ontology annotations
Aspect: molecular function
Evidence codes: IBA biological aspect of ancestor; IEA electronic annotation

Catalysis of the reaction: a 3-hydroxy-fatty acyl-CoA = a enoyl-CoA + H2O. This reaction usually occurs in the reverse direction, leading to the reduction of the double bound of enoyl-CoA in position 2 or 3. Specific reactions catalyzed include: a 4-saturated-(3S)-3-hydroxyacyl-CoA = a (3E)-enoyl-CoA + H2O and a (3S)-3-hydroxyacyl-CoA = a (2E)-enoyl-CoA + H2O.

Genes annotated directly (6):
- dhs-28 (Ketoreductase domain-containing protein): enables, IBA
- ech-1.1 (Trifunctional enzyme subunit alpha, mitochondrial): enables, IEA; IBA
- ech-1.2 (Trifunctional enzyme subunit alpha, mitochondrial): enables, IEA; IBA
- ech-5 (Enoyl-CoA hydratase, mitochondrial): enables, IBA
- ech-6 (putative enoyl-CoA hydratase, mitochondrial): enables, IEA
- ech-7 (putative enoyl-CoA hydratase, mitochondrial): enables, IEA

Further genes annotated to more specific terms (3):
R10E4.9, hpo-8, maoc-1

Identifier: GO:0004300
Synonyms: 3-hydroxy-fatty acyl-CoA dehydratase; 3-hydroxyacyl-CoA dehydratase; short-chain enoyl-CoA hydratase activity
Parent terms: is a hydro-lyase activity
Child terms with annotated genes: 3-hydroxyacyl-CoA dehydratase activity (4)
